# MicroRNA MIR1184 family (MIR1184)

Organism: Homo sapiens
Source: HGNC gene groups

References: PMID:27265125.

Members (3):
- MIR1184-3 (microRNA 1184-3)
- MIR1184-2 (microRNA 1184-2)
- MIR1184-1 (microRNA 1184-1)

Identifier: HGNC group 1859
Parent terms: subgroup of MicroRNAs (MIR)
